OR52A1 (Homo sapiens): relations recorded in curated interaction databases

OR52A1 interacts with EWSR1 (BioGRID) [PMID 24999758].